microRNA: mmu-miR-216a-3p
Species: Mus musculus
Database: DIANA-TarBase v9

Targets supported by HITS-CLIP (33):
Arhgap31, Arhgap45, Atxn1l, Casd1, Clec2d, Cmtm7, F2r, Fam107b, G2e3, Gatad2a, Gimap7, Hdgf, Hectd4, Ints8, Kplce, Mia3, Mob4, Nfx1, Pgp, Pias1, Prpf8, Rbms1, Rimoc1, Sec24c, Sgms1,
Slfn2, Ssr1, Topors, Zeb1, Zfp512, Zfp933, Zfr, Zwint
